# TG(18:1(9Z)/18:4(6Z,9Z,12Z,15Z)/20:4(5Z,8Z,11Z,14Z))

Organism: Homo sapiens
Source: Harmonizome dataset HMDB Metabolites of Enzymes
Set type: metabolite
Association: protein-metabolite associations by manual literature curation
Measurement: association by literature curation

Genes (34):
APOA1 APOA4 APOA5 APOB APOC3 APOE CD36 CEL CES1 CETP CPT1A CPT1B CPT2 DGAT1 DGAT2 LIPA LIPC LIPE LIPF LIPG LPL MGLL MOGAT1 MOGAT2 MOGAT3
MTTP P4HB PLB1 PNLIP PNLIPRP1 PNLIPRP2 PNPLA3 PNPLA4 SLC27A1

Link: http://www.hmdb.ca/metabolites/HMDB50190
